spermatogenic failure 48
Rattus norvegicus, Alliance of Genome Resources disease annotations

A spermatogenic failure that is characterized by impaired spermatogenesis, primarily occurring at meiosis that has material basis in homozygous or compound heterozygous mutation in M1AP on chromosome 2p13.1.

Identifier: DOID:0112176
Synonyms: M1AP-related condition; SPGF48
Parent terms: is a autosomal recessive disease; is a spermatogenic failure; is a azoospermia
Evidence codes: IEA electronic annotation

Associated genes (1):
- M1ap (meiosis 1 associated protein): implicated via orthology, IEA based on M1AP (Hsa)
